# Frontotemporal Dementia

Organism: Homo sapiens
Source: miEAA, miRWalk Diseases mature

microRNAs (4):
hsa-miR-107, hsa-miR-659-3p, hsa-miR-9-5p, hsa-miR-29b-3p
